podosome
Bos taurus, Gene Ontology annotations

An actin-rich adhesion structure characterized by formation upon cell substrate contact and localization at the substrate-attached part of the cell, contain an F-actin-rich core surrounded by a ring structure containing proteins such as vinculin and talin, and have a diameter of 0.5 mm.

Identifier: GO:0002102
Parent terms: is a actin-based cell projection
Aspect: cellular component
Evidence codes: IBA biological aspect of ancestor; IEA electronic annotation; ISS sequence or structural similarity

Genes annotated directly (5):
- FERMT3 (FERM domain containing kindlin 3): located in, ISS; IEA
- ASAP1 (ArfGAP with SH3 domain, ankyrin repeat and PH domain 1): is active in, IBA
- LPXN (leupaxin): is active in, IBA | located in, IEA
- DBNL (drebrin like): located in, ISS; IEA
- AMOTL2 (angiomotin like 2): located in, IEA; ISS

Genes annotated directly: located in, IEA (21):
AFAP1L1 ARAP1 ARHGEF2 DNM2 DOCK5 FLII HNRNPK KIF9 PALLD PHLDB2 PLEC PTPN12 RHOU SCIN SH3GL1 SH3PXD2A SH3PXD2B SRC SVIL VCL WDR1
